Organism: Homo sapiens
Source: GeneSigDB
Tissue: Breast
Study organism: Human
Platform: Illumina HumanWG 6 V1
Source paper: PMID 18497862, TableS41

Genes (150):
EPHA6 RNPEPL1 POU2AF1 ZNF226 ADGRE5 IQGAP3 CCNE1 REPIN1 PPP2R2A CNTROB PTPN23 LTBP4 SPAG9 EPS15L1 Z84479.1 BRAF GAPDH SSUH2 UIMC1 TXNDC15 IPCEF1 NDUFAF3 PTPRC GPCPD1 DNASE1L3
ARRDC1 RAB11FIP2 YY1AP1 ZNF318 INPP5E HES6 MMRN2 ZNF222 SEC31B PRRC2C RNF24 MSH5 ZNF337 TMEM116 BCL2 SNRNP48 POLR1D TCIRG1 KIAA2013 ZNF607 ZBTB4 TRAF5 TNPO1 TPSD1 DGKH
NOD1 SYTL1 LONP1 ENO2 COX16 LMAN1L SSH2 SLC4A2 EEF2 FBXW7 PCBD2 SLC25A23 PRKY ZCCHC14 CDK5RAP2 VAT1 MOB1A RHBDF2 TAF1D SERTAD2 NREP PLAAT2 OSBPL7 NISCH ERCC5
AHSA2P SP1 CCR10 QRICH2 RFX1 POFUT2 NAGLU FAAH2 ZNF785 ST3GAL4 PIP4P1 OGT SLC26A6 HLA-DQA1 RARA INHBA PDE7A ARAP1 PFKP SMARCC2 ZNF558 C11orf42 SSX3 FAM156A DAZAP1
LIPE SON HBS1L GAS7 ADPGK THOC2 TRAPPC2 TMC6 SLC25A37 TMEM129 ZMYND8 IRF2BP2 CYP2D6 PRX STK3 TXNIP SPINT1 HLTF DIDO1 STRN4 IFIT3 MAN2C1 BLTP1 DENND4C MME
GALNT12 NLGN4Y DDB2 ZMYM2 SRRM2 LASP1 DDX17 KAT6A CYP2J2 ZNF526 SCAPER CCNB1IP1 HCFC1R1 VPS26B MADD COQ10A YEATS2 CSNK2A1 PCBP4 RAD18 UCN RAB5C RAC2 ZNF343 SAMD4A

Signature: Breast_Waddell08_200genes_BRCA2missense
Table S4. The top 200 significant genes from the comparison of BRCA2 Missense vs BRCAX without an LCS
